# NH-12

Organism: Homo sapiens
Source: Enrichr library DepMap WG CRISPR Screens Sanger CellLines 2019
Set type: genes whose CRISPR knockout reduces the fitness of a cancer cell line
Resource: https://depmap.org/

Genes (334):
KRTAP9-6, ST3GAL1, DEFB103B, RAET1G, INTS12, ZNF574, ISCA1, TACC3, EIF3K, OSBP, CDK12, CPSF4, DCLRE1B, PRP4K, MYCN, PSG11, PTMS, RPS19BP1, CELSR2, PCM1, HMGB3, VEZT, CENPF, KTI12, HSCB,
NOP9, LIN54, EIF4G1, KANSL1, MEIS1, DDX51, WSB2, SPAG11B, MT1A, MRPL50, MRPL43, USE1, TAF5, TEKT4, ELP6, CEP192, DDX11, VEZF1, TAF2, KRTAP10-4, LIAS, AP1S2, NAIP, FNTB, MDM4,
GCSH, EAPP, UBQLN4, TFAP2B, TMX2, RPL26L1, BAP1, TYRO3, KRTAP4-8, SUZ12, INTS15, VHL, INSL5, KATNB1, PPP4R2, XCL1, MICOS10, MED19, GPATCH2, POLR2M, KRT81, BRD1, PRAC1, SUCLA2, AK2,
PPM1G, COQ2, NDUFB1, VOPP1, COX7C, NDUFA13, HDAC2, INTS13, NBAS, CDIN1, TCERG1, PAF1, PSMC5, BAK1, UROD, GLRX3, NFE2L3, CEP350, NELFA, UBA6, HLA-A, PRKCE, SKA3, RASA4B, SMS,
ACTR1A, ELP5, MOB4, USP36, IL9R, GATA3, RDM1, GLRX5, EIF4G2, CRIPTO, MED26, ARPC3, IPO7, NDUFC2, MED1, BDP1, CLEC18B, NDUFB10, COX6A1, ZMAT2, NDE1, FBXW7, RAD51D, KRT86, ACO2,
NDUFAB1, MARS2, ZNF212, HNRNPCL1, CTAG1B, PPM1D, TIMCC, PARL, DHX33, TRA2B, ETFRF1, LDB1, CSTF1, CCNL1, SLC25A38, WDR55, TRIM49, CIT, VRK1, THG1L, SRP72, MT1B, TMEM92, RSPH10B2, MAD2L1BP,
IPO9, STIL, ANLN, MIS18BP1, VTI1B, KRTAP10-9, EIF4B, PPP2R3C, PA2G4, PAPOLA, UQCRQ, NAA30, ELP2, DPAGT1, VPS35, TRIP13, ZNF236, ARFRP1, MED12, RAP1B, UBR5, CMTR1, RAB1B, C19orf53, CCDC86,
GABPB1, WAPL, ALG10, NXT1, PGAP6, KRTAP4-7, BIRC2, MUC20, ODF1, RFC1, CENPU, CEND1, DHRSX, GTSE1, MYL12A, FDPS, IGF1R, MTAP, GTF3C5, TEDC1, XRCC3, VCX2, TTF2, MRPL35, UQCRH,
H2AC12, CA5A, UPK3BL1, MTRF1L, MRPL17, EXTL3, TUBE1, ACIN1, MRPL46, PRPF39, ABRAXAS1, KRTAP5-8, ZWILCH, NOTCH2NLA, EXOSC10, PSG5, DPF2, ATF4, VCF2, MATR3, FXN, DNAJC9, NDUFB4, UBAP2L, SAP130,
CD3D, TSEN2, H2AC18, SAR1A, CCNB1, INTS10, PRKRA, NONO, KIF14, CIRSR, SLC25A5, NISCH, DNAAF10, CENPQ, ARHGAP11A, GAR1, NOL11, KRTAP5-3, NDUFB7, INTS14, LIMS4, ZNHIT6, H3-3B, DYRK1A, MRPL37,
MRPS18A, BCL2, NR2C2AP, KAT7, KNTC1, OTUD5, ZNF705D, RTEL1, LPAR1, NDUFA8, KAT5, DROSHA, DCP2, POT1, JTB, DHPS, ZEB2, HUWE1, CNOT9, CDAN1, SMG7, MT1HL1, PSPC1, SDHB, PIK3CA,
COX6B1, RUMY4, RAB43, MT1H, SASS6, ARHGAP11B, IGLON5, XAGE3, GCOM1, INO80B, CENPO, XRN1, ZIC2, FAM25A, CMC1, CTC1, TPI1, KIF20A, GTF2IRD2B, H3C15, MYBL2, RTTN, LMNA, ATP5MGL, PPIL1,
CTU1, STAG2, SCG5, FTSJ3, MDM2, PHOX2A, ISL1, OIP5, MED8, ERCC6L, PRDM10, RPAIN, BTBD7, TDG, POLR1E, MSTO1, USP7, IRS2, STRADB, HIRA, ACTR8, FAM168A, CENPT, FECH, MRPL11,
TLK2, CLEC18C, GOT2, MSI2, MYSM1, EAF1, YY1, AK4, PPM1E
